Organism: Homo sapiens
Source: BloodGen3 blood transcription modules
Method: co-expression across 16 blood transcriptome conditions

Genes (36):
ACOT7, AIFM1, BANF1, CCNB1, CCR5, CDCA3, CDK1, CENPA, CENPF, CENPM, CHI3L2, CKAP2L, FBXO4, FBXO5, GBP6, GMNN, KIF15, KIF23, LOC652155, LOC653820, HS.537991, MND1, MT1H, MTFR2, NUF2,
ORC6, POC1A, SACK1D, SLC27A2, SMC2, SPAG5, SPC24, SPC25, TIPIN, TYMSOS, UCK2

Module: M16.60 Cell cycle
Module aggregate: A27
